Disease: Epithelial ovarian cancer
Species: Homo sapiens
Database: DisGeNET, all sources
UMLS: C0677886
Class: Neoplastic Process

Score 0.3 or more (1):
MUC16

Score 0.1 to 0.3 (46):
- CCNE1 (cyclin E1)
- CCND1 (cyclin D1)
- AMH (anti-Mullerian hormone)
- PIK3CA (phosphatidylinositol-4,5-bisphosphate 3-kinase catalytic subunit alpha)
- HNF1B (HNF1 homeobox B)
- WNT4 (Wnt family member 4)
- SYNPO2 (synaptopodin 2)
- HAGLR (HOXD antisense growth-associated long non-coding RNA)
- COL15A1 (collagen type XV alpha 1 chain)
- AKR1C3 (aldo-keto reductase family 1 member C3)
- BABAM1 (BRISC and BRCA1 A complex member 1)
- SRGAP1 (SLIT-ROBO Rho GTPase activating protein 1)
- GPX6 (glutathione peroxidase 6)
- RSPO1 (R-spondin 1)
- PARP1 (poly(ADP-ribose) polymerase 1)
- AKT1 (AKT serine/threonine kinase 1)
- BCL2 (BCL2 apoptosis regulator)
- BRCA1 (BRCA1 DNA repair associated)
- BRCA2 (BRCA2 DNA repair associated)
- CD44 (CD44 molecule (IN blood group))
- COL11A2 (collagen type XI alpha 2 chain)
- CTNNB1 (catenin beta 1)
- EGF (epidermal growth factor)
- EGFR (epidermal growth factor receptor)
- ERBB2 (erb-b2 receptor tyrosine kinase 2)
- ERCC1 (ERCC excision repair 1, endonuclease non-catalytic subunit)
- ESR1 (estrogen receptor 1)
- EZH2 (enhancer of zeste 2 polycomb repressive complex 2 subunit)
- IGF2 (insulin like growth factor 2)
- NGF (nerve growth factor)
- NSF (N-ethylmaleimide sensitive factor, vesicle fusing ATPase)
- PIK3CB (phosphatidylinositol-4,5-bisphosphate 3-kinase catalytic subunit beta)
- PIK3CD (phosphatidylinositol-4,5-bisphosphate 3-kinase catalytic subunit delta)
- PIK3CG (phosphatidylinositol-4,5-bisphosphate 3-kinase catalytic subunit gamma)
- TNF (tumor necrosis factor)
- TP53 (tumor protein p53)
- VEGFA (vascular endothelial growth factor A)
- MLLT10 (MLLT10 histone lysine methyltransferase DOT1L cofactor)
- SKAP1 (src kinase associated phosphoprotein 1)
- TIPARP (TCDD inducible poly(ADP-ribose) polymerase)
- USHBP1 (USH1 protein network component harmonin binding protein 1)
- CHMP4C (charged multivesicular body protein 4C)
- LMCD1-AS1 (LMCD1 antisense RNA 1)
- LINC00824 (long independently transcribed non-coding RNA 824)
- PKN2-AS1 (PKN2 antisense RNA 1)
- HAGLROS (HAGLR opposite strand lncRNA)

Score below 0.1, mostly text-mined (1177):
AR, HIF1A, IL6, STAT3, MIR200C, CXCL8, KRAS, EPCAM, PTEN, PTGS2, TGFB1, CDH1, FOXM1, FSHR, GSTP1, GSTT1, IGF1, MLH1, ABCB1, TWIST1, VDR, PAX8, PPP1R2C, CDKN2A, FOLR1,
KDR, MYD88, PGR, XIAP, RUNX3, CDKN1A, CTAG1B, ESR2, FGF2, MT-CO2, ZEB1, THBS1, SMUG1, WWOX, COL18A1, CTAG1A, LIN28B, MTCO2P12, ALB, BRAF, CHKA, CLIC1, EDN1, F3, GALNT3,
GRN, GSTM1, HK2, HMGB1, HP, KISS1, KIT, MMP2, MMP9, NME1, SERPINE1, PLK1, SOD2, WNT5A, CXCR4, SLC13A2, ABCG2, MSLN, WFDC2, LILRB1, RASSF1, SPA17, CCDC54, SLC13A5, MIR146A,
MIR200B, MIR21, ERLNC1, ABO, ADM, ALDH1A1, ANXA4, BAX, BST1, DDR1, CALR, RUNX2, CHI3L1, CLDN4, CLDN7, CSF1, CTSL, CYP19A1, E2F1, TYMP, ERBB3, F2R, FGF3, FGFR2, FOLR2,
IL1A, IL6R, IL10, IL18, LEP, LGALS1, LGALS3, LHCGR, SMAD2, MET, MMP1, MSH2, MUC1, MYC, NFKB1, NTRK1, ROR2, PDCD1, PECAM1, POU5F1, MAPK1, MAPK3, MAP2K7, BRD2, CCL18,
SOX2, VEGFC, VIM, XIST, YWHAZ, NCOA3, NR1I2, LPAR2, SCO2, NES, BRD4, FOXP1, HPGDS, CD274, XAF1, TUG1, SLC52A2, MCPH1, LIN28A, NANOG, DNER, CTHRC1, ANIB1, PWAR1, MACC1,
MALAT1, MIR100, MIR130B, MIR137, MIR145, MIR152, MIR200A, MIR214, MIR221, MIR29B1, MIR29B2, MIR424, MIR429, POU5F1P3, POU5F1P4, HOTAIR, H3P10, NAT2, ACTB, ADRA1A, ADRA2B, AMHR2, ANGPT2, APC, RHOC,
STS, BMP2, BRS3, BSG, C4BPA, CASP3, CASP8, CCK, CDK2, CDK7, CDKN1B, CDKN3, CLU, CPE, CRP, CSF1R, CSF2, CTBP2, CTSD, EDNRA, EPHX1, ETV5, FOXO1, MTOR, FUT1,
GABPA, B4GALNT1, GAPDH, GNA12, SFN, GPER1, GPR42, GYPC, HLA-G, FOXA1, HOXA9, HOXA10, HRAS, HSF1, HSPB1, HSPB2, HSP90AA1, HSPG2, ICAM1, IFNG, IGF1R, IGFBP3, IL1B, IL1RN, IL2,
ITGAM, KPNA2, LPA, TACSTD2, MARCKS, SMAD7, MAPT, MGMT, MMP7, MRC1, NEU1, NFE2L2, NQO2, NOTCH3, NRAS, ROR1, OGG1, OPCML, PPA1, PRSS3, PTGS1, PTK2, RAD51C, RAD51B, ROS1,
RPL10, RRM2, CCL2, SFRP1, SHBG, SLC1A5, SLC2A1, SNAI1, SOX11, SPP1, SST, SSTR4, STAT1, SULT1E1, AURKA, STK11, TAFAZZIN, TEK, TERT, TGFBI, TGFBR1, TGFBR2, TGM2, THBD, TLR4,
TNFRSF1B, TOP2A, TPT1, TYMS, UGT1A, AIMP2, HMGA2, PIK3R3, BARX2, NRP1, WASF1, HSPB3, DIRAS3, NEURL1, EBAG9, PIWIL1, KL, BAG3, KLK4, ZEB2, ABI1, ABCB6, YAP1, CAP1, POSTN,
KHDRBS1, CXCR6, CTCF, HPSE, BTN3A2, SIRT1, SUZ12, DAPK2, TNFAIP8, PRPF31, RBMS3, PYCARD, IL22, IL17D, BNC2, RIF1, FBXW7, MEG3, SLC39A4, MYDGF, TEX11, MUC13, TCEAL7, SLC12A9, ACKR3,
RAB25, IL21, GAS5, GOLPH3, TMPRSS3, SMYD3, GALNT14, MUS81, TET1, ABHD11, ITCH, BRIP1, IL33, MTDH, ACVR1C, CTCFL, IL27, CASC2, H19, SNHG15, VGLL3, LINC01194, MIR134, MIR148A, MIR150,
MIR186, MIR203A, MIR210, MIR215, MIR222, MIR223, MIR25, MIR99A, MIR330, MIR335, MIR363, MIR494, MNX1-AS1, MIR628, MIR630, HEY, AAVS1, ABCA2, ACLY, ADH1A, ADH4, ADPRH, ADRA1D, AGER, AGT,
AGTR1, AKT2, ALCAM, ALOX12, ALOX15, ANG, ANGPT1, ANXA2, FAS, FASLG, ARF4, BMAL1, ARRB1, ASS1, SERPINC1, ATM, ATP1B2, B2M, BACH1, BAGE, BCAT1, BCL2L1, BCL6, BCL9, BDNF,
BMI1, ZFP36L1, C4BPB, CA9, CAMK2D, CASP2, CASP4, CAT, RUNX1, CCNB1, CCND2, CCNG2, CD33, CD34, CD40, CD40LG, CD47, CD59, CD68, CDK1, CDH3, CDH5, CDK4, CDK6, CDKN1C,
CDKN2B, CDKN2D, CDX2, CEBPD, CENPA, CTSC, CHGB, CHUK, CKB, CKS2, CMA1, CCR1, COL4A2, COMT, KLF6, SLC31A1, CLDN3, CRK, CRMP1, CRY1, MAPK14, CSF3, CSNK1D, CSNK2A2, VCAN,
CSTB, CTAA1, CCN2, CTSB, CTSK, CYBB, CYLD, CYP1A1, CYP1B1, CYP2D6, CYP17A1, CD55, ACE, TIMM8A, DHCR24, NQO1, DMD, DOK1, DPH1, DPYD, DSC2, DSC3, RCAN1, HBEGF, DUSP1,
DUSP6, E2F4, ECM1, EFNA1, EGR1, EPHA2, EIF5A, ELANE, ELAVL2, ELK1, MARK2, EN2, ENG, EPHB2, NR2F6, ERBB4, ERCC2, ERCC3, ERCC4, ESRRA, MECOM, F2RL2, F9, F10, FANCA,
FANCF, FAP, FBP1, FEN1, FGF7, FGF13, FGFR3, GPC5, VEGFD, FKBP4, FOXO3, FLT1, FMR1, FOSB, FPR1, FPR2, FRA7G, FUT8, GAB1, GALNT1, GALT, GC, GHRH, GCLC, GLI1,
GNAS, GNGT1, UTS2R, GPX1, GRB10, CXCL1, GRP, PDIA3, GSTM4, MSH6, GTF2F1, GTF2F2, SERPIND1, HDGF, HFE, HGF, HGFAC, HLA-C, FOXA2, HOXA4, HOXA7, HOXB3, HOXC6, HOXD8, HOXD10,
HSPA1A, HSPA1B, HSPA2, HSPD1, TNC, HYAL1, ID1, IDS, IGFBP1, IGFBP2, IGFBP7, CCN1, IKBKB, IL2RA, IDO1, INSR, ITGB2, ITGB3, EIF6, JAK2, CD82, KIF2A, KIFC1, KPNB1, KRT7,
KRT13, KRT17, L1CAM, LAG3, RPSA, LDLR, LGALS7, LIMK1, LMX1A, LNPEP, LOX, LY75, MXD1, MAD2L1, SMAD4, MAL, MCAM, MCM2, CD46, MDM2, AFDN, MMP3, MMP14, MPO, MRE11,
MSX1, MT-CO1, MT-CYB, MXI1, MYH9, NBN, SEPTIN2, NEDD9, NEFH, NELL2, NF1, NFATC1, NFIC, NFIX, NFKBIA, NFKBIB, NFYA, CCN3, NRF1, NT5E, SLC67A1, PRDX1, SERPINB2, PRKN, PAX1,
PAX3, CDK14, PGF, SERPINB5, SERPINB6, PIN1, PLA2G1B, PLAU, PLAUR, PLCG1, SERPINF2, PLXNA1, PMS2, PON1, MAPK8, MAP2K1, PRNP, LGMN, PRSS1, PRSS2, KLK7, KLK6, HTRA1, PSMB4, PTBP1,
TAS2R38, PTCH1, PTN, PTPN6, PTPN11, PTPRZ1, PVR, NECTIN2, PVT1, RAD51, RAD51D, RAD52, RARB, RBM3, RECQL, REL, RELA, RET, TRIM27, RGS4, RNH1, RPL17, RPS6KA2, RRBP1, RYK,
S100A6, S100A7, S100A10, SAFB, SERPINB3, CCL5, CCL21, CCL22, CXCL11, CX3CL1, SDC1, CXCL12, SELPLG, SEMG1, SET, SFRP4, SFRP5, SRSF3, SHMT1, ST3GAL1, SLC9A1, SLC16A1, SLC22A1, SMN1, SMN2,
SMO, SNCA, FSCN1, SNRPN, SOD1, SOX3, SOX4, SP1, SPAM1, SPARC, SPINK1, SRPK2, SRY, ST14, STAT4, SURF6, SYT1, ADAM17, MAP3K7, SERPINA7, TCF4, TCF12, PPP1R11, PRDX2, TGFA,
TGFB1I1, THY1, TP73, CRISP2, TRAF2, TRPC6, TSG101, TXN, UBE2I, SLC35A2, UGCG, NR1H2, UTRN, VCAM1, EZR, BEST1, WAS, WT1, XPC, XPO1, XRCC1, XRCC2, XRCC3, YY1, ZIC2,
USP7, DEK, MTERF1, CCDC6, ADAM12, RASSF7, FOSL1, USP5, TAM, FZD4, MAD1L1, SPARCL1, SPOP, RGS5, PPM1D, LGR5, DENR, MKNK1, TMEFF1, RUVBL1, RNASET2, EIF3A, PEA15, URI1, TNFSF12,
ADAM23, TNFRSF6B, TNFRSF10B, NRP2, CFLAR, PROM1, KSR1, ALDH1A2, FUBP1, BCL10, MBD2, BTRC, SOCS3, CLDN10, USP10, MTA1, CCNE2, HGS, HACD1, DCLK1, GCNT3, ADGRG1, TRIP13, ADIPOQ, GRAP2,
ITM2A, CHST3, AKAP6, GDF15, BAG5, BAG4, GMFG, CLOCK, BABAM2, CREB5, CARTPT, SETD1A, KEAP1, SPATA2, MELK, PLEKHM1, KIF14, DLEC1, HS3ST2, MED12, AKT3, PDCD6, CHAF1A, DNM1L, IL18BP,
GPC6, RAD50, KIF20A, TRIM28, CALCRL, FLOT1, SPRY1, SPRY2, ABCC4, STUB1, TUBB3, RACK1, PRMT5, MAD2L2, VAT1, CARM1, SEMA4D, FBLN5, CIB2, CIB1, HYOU1, AGR2, HTATIP2, AKAP3, CCT4,
SORBS1, AHSA1, PDLIM5, CD226, NRG3, PLK4, STAG3, KDM5B, AHCYL1, PLK2, SEPTIN9, PPARGC1A, JTB, UGT2A1, BTG3, TOMM34, TMED2, STIP1, FERMT2, CCNI, KLK11, ADRM1, OGFR, CIT, ZWINT,
PSIP1, ANXA10, CHEK2, GALNT6, MLXIP, KLRK1, KDM2A, KDM4B, KIF1B, KDM6B, SEPTIN6, TBC1D9, SIK2, WWC1, TRIM2, SYNE1, LARP1, SIK3, DICER1, ABCB10, ICMT, PES1, TNFRSF13B, SRRM2, PRAME,
LPAR3, FAM215A, SLC7A11, KLK5, PRDX5, RNF19A, CLIC4, WWTR1, SAMHD1, SYF2, EGFL6, CHD5, POLDIP2, KLK13, LDLRAP1, SERBP1, ABCA12, SENP3, NKX2-8, LHX6, DKK4, DKK3, DKK2, INVS, IL37,
IL36A, PDCD4, MCAT, TRIB2, MCTS1, NOB1, CPS1-IT1, DNAJC15, MYLIP, BRD7, RACGAP1, TBX21, KCNIP3, CTAG2, STOML2, F11R, FOXP3, ADIPOR1, ANGPTL4, HSD17B12, ING4, JPT1, EGFL7, HSPA14, DACT1,
UBR5, LIMA1, LSR, GINS2, NLK, PTOV1, PRR13, DDX4, TRIM44, TET2, NDE1, SYTL2, ESRP1, ST7L, ALKBH5, SOHLH2, MARCHF1, ATG2B, ANO1, ARHGEF10L, PNPO, PRR34, CAMK2N1, KLK15, NLRP2,
GNG12, PARD3, DIABLO, TWNK, PNO1, KIF15, KMT5AP1, PLXDC1, GFOD3P, RAB22A, INTS2, CHP2, PCGEM1, TNMD, MMS19, ATG3, GORASP1, MARCHF7, CDCP1, WNK1, CARD14, ABHD8, VTCN1, TBL1XR1, PALB2,
RABEP2, ATAD5, LINC00472, GRHL2, STN1, TUBA4B, PDGFD, PDCD1LG2, SETD7, CLPTM1L, UNC93B1, DIAPH3, MAP1LC3B, SPRY4, ARHGAP24, SOX7, BRMS1L, CARD11, MAML2, ACRBP, MAK16, KISS1R, SPZ1, DPY30, HAVCR2,
PLXDC2, SLC22A16, STON2, LMLN, ANKRD30A, RSAD2, MTG1, CAPN13, SLC46A1, HELQ, TGM7, ZG16B, TBC1D16, SLCO6A1, ZNF300P1, PIWIL4, PLEKHA7, PRIMA1, PHF13, PLB1, BTLA, CLEC14A, BICDL3P, MUC20, ARHGAP27,
SLC39A11, PRSS55, MARCHF8, HOXA11-AS, SPDYA, BPIFC, ASPM, SLC25A45, CXCL17, ALKAL2, FBXW12, DLX6-AS1, TRIM59, POTED, ACTBL2, GSTK1, KIF7, LINC01116, USP17L2, IL31, KMT5A, LINC01118, HOXB-AS3, MIRLET7A3, MIRLET7E,
MIRLET7G, MIRLET7I, MIR106B, MIR10B, MIR122, MIR127, MIR130A, MIR136, MIR139, MIR141, MIR142, MIR143, MIR149, MIR155, MIR17, MIR18A, MIR184, MIR193A, MIR199A2, MIR20A, MIR204, MIR205, MIR206, MIR211, MIR212,
MIR217, MIR219A1, MIR22, MIR23A, MIR23B, MIR320A, MIR34A, MIR34B, MIR93, MIR98, TNFSF12-TNFSF13, MIAT, ZFAS1, MIR302B, MIR328, MIR337, MIR338, MIR373, MIR196B, MIR381, MIR383, CT45A1, MIR490, MIR146B, MIR520G,
MIR520H, MIR502, MIR506, MIR509-1, MIR510, UGT2A2, HAS2-AS1, MIR455, UCA1, LGALS7B, SNHG20, MIR539, MIR545, MIR542, MIR532, MIR551B, MIR574, MIR590, MIR595, MIR655, LINC00460, MIR802, MIR936, MIR940, MIR874,
CD24, MFT2, TPT1-AS1, LOC100288966, MIR1252, MIR1307, MIR1294, HOTTIP, MIR3129, LINC00673, RAD51-AS1, LINC01088, MAGI2-AS3, CCAT1, MICA, LINC00968, RPL17-C18orf32, KLRC4-KLRK1, HOXA10-AS, LSINCT5, LOC101927394, HMMR-AS1, KCNMA1-AS1, MIR8084, LINC01627,
LOC110806263, LNCARSR
